Gene list: PMC5762897-41598 2017 18610 MOESM5 ESM.xlsx-SUM159 Migratory Versus CSC-Down-Regulated Overlap Migratory And ALDH And 44 24
Species: Homo sapiens
Database: Enrichr library Rummagene signatures
Study: PMC5762897
Set type: gene sets mined from supplementary tables of open-access papers
Resource: https://rummagene.com/

Labelled down (17):
- SLC7A7 (solute carrier family 7 member 7)
- SEMA6B (semaphorin 6B)
- SLC39A8 (solute carrier family 39 member 8)
- BMP2 (bone morphogenetic protein 2)
- DDR2 (discoidin domain receptor tyrosine kinase 2)
- CASP5 (caspase 5)
- LHPP (phospholysine phosphohistidine inorganic pyrophosphate phosphatase)
- ABCA9 (ATP binding cassette subfamily A member 9)
- NOTCH1 (notch receptor 1)
- L1CAM (L1 cell adhesion molecule)
- CASP4 (caspase 4)
- NCOA7 (nuclear receptor coactivator 7)
- DUSP6 (dual specificity phosphatase 6)
- PAG1 (phosphoprotein membrane anchor with glycosphingolipid microdomains 1)
- NHS (NHS actin remodeling regulator)
- RUBCN (rubicon autophagy regulator)
- FAS (Fas cell surface death receptor)
